Organism: Mus musculus
Source: miEAA, GO Annotations indirect mature

microRNAs (4):
mmu-miR-291a-3p, mmu-miR-294-5p, mmu-miR-295-5p, mmu-miR-7a-5p

microRNA set: pancreatic A cell development (GO:0003322)
